Disease: Intellectual Disability
Species: Homo sapiens
Database: Comparative Toxicogenomics Database
Identifier: MESH:D008607

Marker or mechanism genes (139):
- AP4M1 (adaptor related protein complex 4 subunit mu 1): PMID 21937992
- SLC4A10 (solute carrier family 4 member 10): PMID 18413482
- KANSL1 (KAT8 regulatory NSL complex subunit 1): PMID 22544363, 22544367
- H4C2 (H4 clustered histone 2): PMID 21937992
- NRXN1 (neurexin 1): PMID 18057082, 28191889
- TSEN54 (tRNA splicing endonuclease subunit 54): PMID 18711368
- INPP5E (inositol polyphosphate-5-phosphatase E): PMID 19668215
- TMCO1 (transmembrane and coiled-coil domains 1): PMID 20018682
- CALCA (calcitonin related polypeptide alpha): PMID 11357950
- CCNA2 (cyclin A2): PMID 21937992
- MAN1B1 (mannosidase alpha class 1B member 1): PMID 21937992
- AP4E1 (adaptor related protein complex 4 subunit epsilon 1): PMID 21937992
- UROC1 (urocanate hydratase 1): PMID 19304569
- CCBE1 (collagen and calcium binding EGF domains 1): PMID 19935664
- UBR7 (ubiquitin protein ligase E3 component n-recognin 7): PMID 21937992
- CIC (capicua transcriptional repressor): PMID 21076407, 28288114
- MCC (MCC regulator of Wnt signaling pathway): PMID 8071957
- GNAS (GNAS complex locus): PMID 11583302
- HYCC1 (hyccin PI4KA lipid kinase complex subunit 1): PMID 21937992
- RAB39B (RAB39B, member RAS oncogene family): PMID 21076407
- EEF1B2 (eukaryotic translation elongation factor 1 beta 2): PMID 21937992
- SCN8A (sodium voltage-gated channel alpha subunit 8): PMID 16236810
- SYNGAP1 (synaptic Ras GTPase activating protein 1): PMID 21076407
- COL18A1 (collagen type XVIII alpha 1 chain): PMID 21937992
- TSEN2 (tRNA splicing endonuclease subunit 2): PMID 18711368
- ACBD6 (acyl-CoA binding domain containing 6): PMID 21937992
- SIN3A (SIN3 transcription regulator family member A): PMID 27399968
- SHANK2 (SH3 and multiple ankyrin repeat domains 2): PMID 20473310
- SLC2A1 (solute carrier family 2 member 1): PMID 21937992
- PRRT2 (proline rich transmembrane protein 2): PMID 21937992
- CNDP1 (carnosine dipeptidase 1): PMID 4673339, 4718759
- KIFBP (kinesin family binding protein): PMID 15883926
- ASCL1 (achaete-scute family bHLH transcription factor 1): PMID 21937992
- NDST1 (N-deacetylase and N-sulfotransferase 1): PMID 21937992
- FOXG1 (forkhead box G1): PMID 18627055
- RGS7 (regulator of G protein signaling 7): PMID 21937992
- MEF2C (myocyte enhancer factor 2C): PMID 20412115
- PMM2 (phosphomannomutase 2): PMID 21937992
- SNX14 (sorting nexin 14): PMID 25848753
- ENTPD1 (ectonucleoside triphosphate diphosphohydrolase 1): PMID 21937992
- APC (APC regulator of Wnt signaling pathway): PMID 8071957
- FGFR2 (fibroblast growth factor receptor 2): PMID 16465081
- CHD8 (chromodomain helicase DNA binding protein 8): PMID 30670789
- HEXA (hexosaminidase subunit alpha): PMID 21937992
- WDR62 (WD repeat domain 62): PMID 21937992
- SRGAP3 (SLIT-ROBO Rho GTPase activating protein 3): PMID 21082655
- LAMA1 (laminin subunit alpha 1): PMID 21937992
- AHI1 (Abelson helper integration site 1): PMID 21937992
- CA8 (carbonic anhydrase 8 (inactive)): PMID 21937992
- DNMT3A (DNA methyltransferase 3 alpha): PMID 24614070
- ADRA2B (adrenoceptor alpha 2B): PMID 21937992
- PAX6 (paired box 6): PMID 18322702
- FMR1 (fragile X messenger ribonucleoprotein 1): PMID 15000256, 20425835
- RALGDS (ral guanine nucleotide dissociation stimulator): PMID 21937992
- RABL6 (RAB, member RAS oncogene family like 6): PMID 21937992
- YY1 (YY1 transcription factor): PMID 21076407
- ZBTB40 (zinc finger and BTB domain containing 40): PMID 21937992
- TTI2 (TELO2 interacting protein 2): PMID 21937992
- PEX6 (peroxisomal biogenesis factor 6): PMID 21937992
- PRKCG (protein kinase C gamma): PMID 21937992
- ASCC3 (activating signal cointegrator 1 complex subunit 3): PMID 21937992
- ADK (adenosine kinase): PMID 21937992
- SHANK3 (SH3 and multiple ankyrin repeat domains 3): PMID 16284256
- KDM5A (lysine demethylase 5A): PMID 21937992
- INPP4A (inositol polyphosphate-4-phosphatase type I A): PMID 21937992
- GAMT (guanidinoacetate N-methyltransferase): PMID 15651030
- HDAC4 (histone deacetylase 4): PMID 20691407
- KCNA2 (potassium voltage-gated channel subfamily A member 2): PMID 25751627
- PARP1 (poly(ADP-ribose) polymerase 1): PMID 21937992
- WDR45B (WD repeat domain 45B): PMID 21937992
- GRIN2B (glutamate ionotropic receptor NMDA type subunit 2B): PMID 20890276
- SURF1 (SURF1 cytochrome c oxidase assembly factor): PMID 21937992
- SLC31A1 (solute carrier family 31 member 1): PMID 21937992
- PHIP (PHIP subunit of CUL4-Ring ligase complex): PMID 28191889
- MECP2 (methyl-CpG binding protein 2): PMID 19921286, 20098342
- KDM6B (lysine demethylase 6B): PMID 21937992
- VIP (vasoactive intestinal peptide): PMID 11357950
- BBS7 (Bardet-Biedl syndrome 7): PMID 21937992
- CASP2 (caspase 2): PMID 21937992
- TAF2 (TATA-box binding protein associated factor 2): PMID 21937992
- DOCK8 (dedicator of cytokinesis 8): PMID 18060736
- MED13L (mediator complex subunit 13L): PMID 21937992
- ZCCHC8 (zinc finger CCHC-type containing 8): PMID 21937992
- SCN1A (sodium voltage-gated channel alpha subunit 1): PMID 28191889
- TSEN34 (tRNA splicing endonuclease subunit 34): PMID 18711368
- PECR (peroxisomal trans-2-enoyl-CoA reductase): PMID 21937992
- STAG1 (STAG1 cohesin complex component): PMID 28191889
- DEAF1 (DEAF1 transcription factor): PMID 21076407
- L2HGDH (L-2-hydroxyglutarate dehydrogenase): PMID 21937992
- FOLR1 (folate receptor alpha): PMID 21937992
- CACNA1G (calcium voltage-gated channel subunit alpha1 G): PMID 21937992
- SCAPER (S-phase cyclin A associated protein in the ER): PMID 21937992
- ZNF526 (zinc finger protein 526): PMID 21937992
- PTCHD1 (patched domain containing 1): PMID 20844286
- NAA15 (N-alpha-acetyltransferase 15, NatA auxiliary subunit): PMID 28191889
- DYNC1H1 (dynein cytoplasmic 1 heavy chain 1): PMID 21076407
- ALDH5A1 (aldehyde dehydrogenase 5 family member A1): PMID 23825041
- LINS1 (lines homolog 1): PMID 21937992
- TMEM135 (transmembrane protein 135): PMID 21937992
- RAI1 (retinoic acid induced 1): PMID 19752160
- C12orf57 (chromosome 12 open reading frame 57): PMID 21937992
- ERLIN2 (ER lipid raft associated 2): PMID 21937992
- CNKSR1 (connector enhancer of kinase suppressor of Ras 1): PMID 21937992
- SETBP1 (SET binding protein 1): PMID 20436468, 25217958
- TRMT1 (tRNA methyltransferase 1): PMID 21937992
- SC5D (sterol-C5-desaturase): PMID 12189593
- FRY (FRY microtubule binding protein): PMID 21937992
- KIF7 (kinesin family member 7): PMID 21937992
- GON4L (gon-4 like): PMID 21937992
- METTL23 (methyltransferase 23, arginine): PMID 24626631
- DCC (DCC netrin 1 receptor): PMID 28250456
- VRK1 (VRK serine/threonine kinase 1): PMID 21937992
- MFSD2A (MFSD2 lysolipid transporter A, lysophospholipid): PMID 26005865
- ARL14EP (ARF like GTPase 14 effector protein): PMID 21937992
- NAGLU (N-acetyl-alpha-glucosaminidase): PMID 21937992
- NF1 (neurofibromin 1): PMID 21236316
- PRKRA (protein activator of interferon induced protein kinase EIF2AK2): PMID 21937992
- ELP2 (elongator acetyltransferase complex subunit 2): PMID 21937992
- H4C3 (H4 clustered histone 3): PMID 28920961
- H3-4 (H3.4 histone, cluster member): PMID 21937992
- PTEN (phosphatase and tensin homolog): PMID 11496368, 14574156, 17427195, 18759867, 19265751
- DISC1 (DISC1 scaffold protein): PMID 20002455
- ZMYM2 (zinc finger MYM-type containing 2): PMID 28191889
- POLR3B (RNA polymerase III subunit B): PMID 21937992
- BDNF (brain derived neurotrophic factor): PMID 11357950
- KDM5C (lysine demethylase 5C): PMID 21076407
- LARP7 (La ribonucleoprotein 7, transcriptional regulator): PMID 21937992
- FASN (fatty acid synthase): PMID 21937992
- CHL1 (cell adhesion molecule L1 like): PMID 12812975
- CAPN10 (calpain 10): PMID 21937992
- SRD5A3 (steroid 5 alpha-reductase 3): PMID 21937992
- COQ5 (coenzyme Q5, methyltransferase): PMID 21937992
- LETM1 (leucine zipper and EF-hand containing transmembrane protein 1): PMID 14706454
- PDHX (pyruvate dehydrogenase complex component X): PMID 21937992
- TH (tyrosine hydroxylase): PMID 21937992
- TBCD (tubulin folding cofactor D): PMID 27666370
- NTF4 (neurotrophin 4): PMID 11357950
- STRA6 (signaling receptor and transporter of retinol STRA6): PMID 17273977
- NSD1 (nuclear receptor binding SET domain protein 1): PMID 12807965
